PRKDC
Homo sapiens, miEAA, miRTarBase mature

microRNAs (2):
hsa-miR-101-5p hsa-miR-218-5p
